Drugs and their targets in the Therapeutic Target Database (DSigDB)
Organism: Homo sapiens

Ala7-SRIF-14-amide: inhibitor of SSTR2
Octreotide: drug s of SSTR2
AGN-PC-0BEOSU: agonist of SSTR2
Lanreotide: drug s of SSTR2
LONAPALENE: inhibitor of ALOX5; drug s of ALOX5, SSTR2; antagonist of SSTR2
CHEMBL368304: inhibitor of SSTR2
L-363377: inhibitor of SSTR2
Pyz7-D-Trp8-SRIF: inhibitor of SSTR4
D-Trp8-SRIF-14: inhibitor of SSTR4
AC1OCF7X: multitarget of SSTR4, SSTR1; agonist of SSTR4, SSTR1; drug s of SSTR4, SSTR1
CHEMBL437905: inhibitor of SSTR4, SSTR1
CHEMBL436887: inhibitor of SSTR4, SSTR1
CHEMBL262790: inhibitor of SSTR4, SSTR1
CHEMBL414692: inhibitor of SSTR4, SSTR1
CHEMBL425465: inhibitor of SSTR4, SSTR1, SSTR3
CHEMBL265836: inhibitor of SSTR4, SSTR1, SSTR3
Pyz6-D-Trp8-SRIF: inhibitor of SSTR4, SSTR2
Ala11-SRIF-14-amide: inhibitor of SSTR4, SSTR2
Ala6-SRIF-14-amide: inhibitor of SSTR4, SSTR2
Pyz11-D-Trp8-SRIF: inhibitor of SSTR4, SSTR2
CHEMBL367125: inhibitor of SSTR4, SSTR2
CHEMBL438285: inhibitor of SSTR4, SSTR3
PTR-3046: inhibitor of SSTR5
CHEMBL269532: inhibitor of SSTR5, SSTR2
CHEMBL262017: inhibitor of SSTR5, SSTR2
CHEMBL376703: inhibitor of SSTR5, SSTR3, SSTR2
CHEMBL219375: inhibitor of SSTR5, SSTR3, SSTR2
Edotreotide: inhibitor of SSTR5, SSTR3, SSTR2
3-Tapap: inhibitor of ST14
Atiprimod: inhibitor of STAT3; drug s of STAT3
Bardoxolone methyl: inhibitor of STAT3; drug s of STAT3
Acitretin: inhibitor of STAT3; drug s of STAT3
Pinaflavol: inhibitor of STAT3
CHEMBL65446: inhibitor of STS
CHEMBL347202: inhibitor of STS
CHEMBL187900: inhibitor of STS
Irosustat: inhibitor of STS; drug s of STS
CHEMBL444886: inhibitor of STS
CHEMBL443552: inhibitor of STS
CHEMBL80330: inhibitor of STS
